Compound: Licofelone
Species: Homo sapiens
Database: DSigDB
Evidence: text mining of abstracts

Genes named with it (3):
- ALOX5 (arachidonate 5-lipoxygenase): PMID 22380511, 22380511, 23238467, 23303944, 24015667, 21237233
- CASP3 (caspase 3): PMID 20697819, 21486276, 24275590, 23633920, 23834160
- COX8C (cytochrome c oxidase subunit 8C): PMID 23238467, 23303944, 20697819, 21885812, 21486276, 21681808
